# Zkj List

Organism: Homo sapiens
Source: Enrichr library Enrichr Users Contributed Lists 2020
Set type: gene lists contributed by users
Resource: https://maayanlab.cloud/Enrichr

Genes (10):
LCORL, HMGA2, ZFAT, ADAMTSL3, FBN2, DYM, ANTXR1, ACAN, ZBTB38, SERPINH1
